FOXI2 (forkhead box I2)
Homo sapiens, ChEA3 tissue library, urinary

Content: genes co-expressed with the factor in samples of this tissue

Co-expressed genes (300):
RP11-790I12.4, UGT2B25P, RP11-618I10.4, SMTNL1, RP11-618I10.2, TMEM255A, IGFBP1, UGT2B28, AC000111.5, SLAMF6P1, RP11-468N14.1, UGT2B24P, AQP6, GALNTL6, RP11-618I10.3, ATP6V1G3, GADD45G, FAM24B, RP11-690G19.4, KRTAP5-3, SPOPL, MAPRE3, KLK4, KRTAP5-8, LIMS4,
NXPH2, THRSP, RP11-268I9.4, IGHV3-65, STAC2, SLC4A9, ATP6V0A4, GRB14, RCAN2, SFTPB, SNTB1, USP40, GPAA1P2, CLEC3B, VWA5B1, CKMT2, TMEM101, ITIH3, PTGFR, ADGRF5, RP4-608O15.3, YY1P2, CLNK, PDE1C, ANKRD22,
SLC4A1, PYY, BSND, CFHR5, TRDJ2, RP11-1267H10.3, RP11-468N14.4, IGHV7-27, LYRM2, FGF9, FRMD7, LIMS3, RP11-572P18.2, EXOSC7, CTB-31C7.3, DMRT2, NAGS, CTD-2550O8.5, IGHV4-55, DHRS7, UGT2B4, CTD-2309H9.4, ADAMTSL1, UBE2QL1, GRIP2,
C16orf89, MINDY1, ANO4, UGT2B10, CFHR2, RP11-468N14.3, SERPINA11, UGT2B15, ITIH1, APOA5, RP11-216L13.16, GCGR, ARHGAP18, UGT2B17, FOXI1, TMEM233, LRRC14B, GOT1, DUSP15, GPAA1P1, MARCHF10, COX7A1, RILP, PXK, RP11-137P24.5,
DEFT1P, RP11-748L13.2, MEP1A, IGKV2D-18, HAO1, RP11-1113L8.2, CRP, FAR2P2, C3P1, PACRG, DBX1, ERLN, APOH, AHSG, CNTNAP5, DEFA6, OGDHL, SERPINC1, LCN10, APOA4, APOA1, APOC3, CLCA1, DEFA5, RAB40B,
OTC, HADHB, ORM1, UGT1A4, ATP6V1B1, APCS, SLC43A2, HP, ACADS, ASGR2, C9, HPX, CFTR, LGALS3, KIT, C10orf71, ATP6V0D2, SULT1C2, TRIM50, VTN, IGHV3-35, SLC26A7, PROSER1, FER1L6, SERPINA7,
ATP6V1D, MYO1A, PLPPR1, RP11-788M5.3, AF186192.5, RP11-666A20.3, ALB, VAT1L, ATP6AP2, MT-CO3, KBTBD12, SI, ITIH4, TMEM213, MAGEH1, LCT, NPM1P25, ADCY5, RP1-63P18.2, ASB1, BLNK, F2, IGKV6D-41, DLG2, TBC1D14,
C8B, TRAJ39, APOC4-APOC2, RHBG, CYP3A4, PCCA, MAT1A, TMEM61, STAP1, GUCA2B, COQ9, PLPP4, TCAP, UGT2B29P, CDH19, CMKLR1, RP11-475I24.1, APOA2, PLIN5, DEPP1, TF, TMCO4, AMPD3, NR0B2, CCL25,
PMVK, ADHFE1, RP4-801G22.3, KIF21A, SLC25A47, ORM2, MS4A12, RP11-1267H10.1, IGLV5-48, CPNE2, ITIH5, ARAP1, IGHV4-28, CH17-212P11.8, INSYN1, HPR, AMBP, ME3, FOXO1, NUPR2, FGA, FAM110B, MAGI1, MCCD1, FAM13C,
PGC, INSRR, MLN, GNG7, ATP6V0B, BAALC, ADRB1, MPC1, CR1L, FABP3, CLYBL, RP11-289A15.1, RP11-401E5.2, TBC1D1, ENTREP1, IGKV6-21, TOM1, NNT, SERPINF2, TTC9, IGLV1-44, TSPAN5, PRKAG2, ACO2, IGLV11-55,
HCG4P5, KCNQ1, HNRNPA1P15, FGG, UGT1A3, DMTN, VEGFB, DEPTOR, ARL4D, AQP8, SMIM5, UGT2A3P7, PLEKHB2, CERS4, CDA, RORC, RP11-69A21.2, AUH, HCG4P11, AKR1C4, CPT1A, PCCB, SYT10, OGDH, SVOPL,
RP11-326A19.5, SLC22A1, IGKV1-39, CYP2E1, IMPA2, ISCU, REG3A, SPATA25, GABARAPL1, C11orf16, CRY2, BCKDHA, ZDHHC3, PHYH, SPX, RBP2, APOE, KCNJ11, IDH2, ACSS1, LRRN2, UQCRB, OXCT1, MTFR1L, CTSA
